# ZDHHC8

Organism: Homo sapiens
Source: miEAA, NPInter mature

microRNAs (15):
- hsa-miR-105-3p
- hsa-miR-122-3p
- hsa-miR-147a
- hsa-miR-1910-5p
- hsa-miR-25-3p
- hsa-miR-34a-3p
- hsa-miR-34c-3p
- hsa-miR-449a
- hsa-miR-449b-3p
- hsa-miR-455-3p
- hsa-miR-486-3p
- hsa-miR-593-3p
- hsa-miR-644a
- hsa-miR-767-3p
- hsa-miR-92a-2-5p
